Organism: Homo sapiens
Source: Blood transcription modules (Li and others, 2014)

Genes (17):
- A2M (alpha-2-macroglobulin)
- C1QA (complement C1q A chain)
- C1QB (complement C1q B chain)
- C1QC (complement C1q C chain)
- C1R (complement C1r)
- C1S (complement C1s)
- C2 (complement C2)
- C3 (complement C3)
- C3AR1 (complement C3a receptor 1)
- C5AR1 (complement C5a receptor 1)
- C7 (complement C7)
- CFB (complement factor B)
- CFD (complement factor D)
- CFH (complement factor H)
- CFI (complement factor I)
- CR1 (complement C3b/C4b receptor 1 (Knops blood group))
- SERPING1 (serpin family G member 1)

Module: complement activation (I) (M112.0)
